Organism: Caenorhabditis elegans
Source: WormBase phenotype annotations

Genes whose perturbation gives this phenotype (5):
- cuti-1 (Protein cuti-1): (RNAi) WBPaper00033062
- cut-6 (Cuticlin-6): (RNAi) WBPaper00025242
- lea-1 (Plant Late Embryo Abundant (LEA) related): (allele) WBPaper00062379
- K08H10.17: (allele) WBPaper00062379
- cut-1 (Cuticlin-1): (RNAi) WBPaper00025242

Phenotype: dauer cuticle variant
Any variation in the progression of the formation of the rigid external coating (which is secreted by the hypodermis, seam and some interfacial epithelial cells) during the dauer larva stage, compared to control animals (Wormatlas). The dauer larval stage is a developmentally arrested larval stage that is specialized for survival under harsh, or otherwise unfavorable environmental conditions.
Identifier: WBPhenotype:0001551
Parent terms: is a cuticle morphology variant; is a dauer body morphology variant
